# Signaling by NTRK3 (TRKC)

Organism: Homo sapiens
Source: Harmonizome dataset Reactome Pathways 2024
Set type: pathway
Association: protein-pathway associations from curated pathways
Measurement: association by literature curation

Genes (17):
BAX GRB2 HRAS IRS1 KRAS NELFB NRAS NTF3 NTRK3 PIK3CA PIK3R1 PLCG1 PTPRO PTPRS SHC1 SOS1 SRC

Link: https://reactome.org/PathwayBrowser/#/R-HSA-9034015
